cerebral cortex cell migration
Macaca mulatta, Gene Ontology annotations

The orderly movement of cells from one site to another in the cerebral cortex.

Identifier: GO:0021795
Parent terms: is a telencephalon cell migration; part of cerebral cortex development
Child terms with annotated genes: cerebral cortex radially oriented cell migration (13); cerebral cortex tangential migration (2)
Aspect: biological process
Evidence codes: IEA electronic annotation

Genes annotated directly (3):
- EFHC1 (EF-hand domain containing 1): involved in, IEA
- DIXDC1 (DIX domain containing 1): involved in, IEA
- HTR6 (5-hydroxytryptamine receptor 6): involved in, IEA

Further genes annotated to more specific terms (14):
ADAT2 ADGRG1 CDK5R1 DAB2IP LAMB1 NDEL1 RELN ROBO1 RTN4 SLIT2 SRGAP2 SUN1 SUN2 ZMIZ1
